Organism: Homo sapiens
Source: Enrichr library Jensen COMPARTMENTS
Set type: proteins located in a subcellular compartment
Resource: http://compartments.jensenlab.org/

Genes (39):
AFTPH, AP1B1, AP1G1, AP1G2, AP1M1, AP1M2, AP1S1, AP2A1, AP2A2, AP2B1, AP2M1, AP2S1, AP3B1, AP3M1, AP3M2, AP4B1, AP4M1, CLTA, CLTB, CLTC, CLTCL1, EPN2, EPS15, EPS15L1, GGA1,
GGA2, GGA3, IGF2R, KCNQ5, NCALD, NECAP1, NECAP2, PANK1, SCLT1, SCN10A, SGIP1, SLC18A3, SYNJ1, SYNRG

Gene set: Clathrin coat
